Glutathione
Homo sapiens, Harmonizome dataset DrugBank Drug Targets

Link: http://www.drugbank.ca/drugs/DB00143
Set type: drug
Association: protein-drug associations by manual literature curation
Measurement: association by literature curation

Genes (43):
- LTC4S (leukotriene C4 synthase)
- GPX3 (glutathione peroxidase 3)
- GSTT1 (glutathione S-transferase theta 1)
- HAGH (hydroxyacylglutathione hydrolase)
- GLRX (glutaredoxin)
- GSTM4 (glutathione S-transferase mu 4)
- TXNDC12 (thioredoxin domain containing 12)
- GPX1 (glutathione peroxidase 1)
- GPX5 (glutathione peroxidase 5)
- GSR (glutathione-disulfide reductase)
- GSTM2 (glutathione S-transferase mu 2)
- GPX8 (glutathione peroxidase 8 (putative))
- MGST2 (microsomal glutathione S-transferase 2)
- GSTO1 (glutathione S-transferase omega 1)
- ABCC5 (ATP binding cassette subfamily C member 5)
- GSTK1 (glutathione S-transferase kappa 1)
- ABCC4 (ATP binding cassette subfamily C member 4 (PEL blood group))
- GSTP1 (glutathione S-transferase pi 1)
- GSTA5 (glutathione S-transferase alpha 5)
- GPX7 (glutathione peroxidase 7)
- GSTO2 (glutathione S-transferase omega 2)
- MGST3 (microsomal glutathione S-transferase 3)
- GSTA2 (glutathione S-transferase alpha 2)
- GLRX2 (glutaredoxin 2)
- MGST1 (microsomal glutathione S-transferase 1)
- GLO1 (glyoxalase I)
- ABCC2 (ATP binding cassette subfamily C member 2)
- ESD (esterase D)
- GSTM5 (glutathione S-transferase mu 5)
- GSS (glutathione synthetase)
- HPGDS (hematopoietic prostaglandin D synthase)
- GSTA1 (glutathione S-transferase alpha 1)
- ABCC1 (ATP binding cassette subfamily C member 1 (ABCC1 blood group))
- GSTA4 (glutathione S-transferase alpha 4)
- ABCC3 (ATP binding cassette subfamily C member 3)
- GSTM1 (glutathione S-transferase mu 1)
- GGT1 (gamma-glutamyltransferase 1)
- GPX6 (glutathione peroxidase 6)
- GSTA3 (glutathione S-transferase alpha 3)
- GPX2 (glutathione peroxidase 2)
- GSTZ1 (glutathione S-transferase zeta 1)
- GSTM3 (glutathione S-transferase mu 3)
- GPX4 (glutathione peroxidase 4)
